Organism: Homo sapiens
Source: Harmonizome dataset GO Molecular Function Annotations 2023
Set type: molecular function
Association: gene-molecular function associations from curated gene annotations
Measurement: association by literature curation

Genes (30):
PNPT1, HNRNPA2B1, DND1, PUM2, POU5F1, SPOUT1, LIN28A, ELAVL1, TUT4, SOX2, MATR3, ZNF346, RBM4, AGO4, AGO3, AGO2, RC3H1, TRIM71, TUT7, ZC3H10, HNRNPA1, ZC3H12A, PUM1, YBX1, RBM10,
ZC3H7B, DDX21, FMR1, ZC3H7A, AGO1

Set: miRNA binding
Interacting selectively and non-covalently with a microRNA, a 21-23 nucleotide RNA that is processed from a stem-loop RNA precursor (pre-miRNA) that is encoded within plant and animal genomes. (Gene Ontology, GO_0035198)
Link: http://amigo.geneontology.org/amigo/term/GO:0035198
